# immunodeficiency 112

Organism: Homo sapiens
Source: Alliance of Genome Resources disease annotations
Evidence codes: IAGP association of genotype and phenotype

A T cell, B cell, and NK cell deficiency that is characterized by variable manifestations beginning in early childhood and that has material basis in homozygous mutation in the MAP3K14 gene on chromosome 17q21.

Associated genes (1):
- MAP3K14 (mitogen-activated protein kinase kinase kinase 14): implicated, IAGP

Identifier: DOID:0061079
Synonyms: IMD112
Parent terms: is a autosomal recessive disease; is a T cell, B cell, and NK cell deficiency
